PD227584
Homo sapiens, Probes & Drugs

Targets (4):
- NPC1 (NPC intracellular cholesterol transporter 1): biochemical pActivity 6.4
- PHKA2 (phosphorylase kinase regulatory subunit alpha 2): biochemical pActivity 4.85
- RAB9A (RAB9A, member RAS oncogene family): biochemical pActivity 6.35
- RORC (RAR related orphan receptor C): biochemical pActivity 5.25
